Cytoskeleton: microtubule: RMDN
Caenorhabditis elegans, WormCat

Genes (5):
- C16C8.18 (Tetratricopeptide repeat protein)
- rmd-1 (Regulator of microtubule dynamics protein 1)
- rmd-2 (TPR_REGION domain-containing protein)
- rmd-3 (Regulator of microtubule dynamics protein 1)
- rmd-6 (Regulator of microtubule dynamics protein 1)
